NEURODEVELOPMENTAL DISORDER WITH NONSPECIFIC BRAIN ABNORMALITIES AND WITH OR WITHOUT SEIZURES
Rattus norvegicus, Rat Genome Database disease ontology annotations

A highly variable syndrome characterized by impaired intellectual development and behavioral abnormalities associated with structural changes on brain imaging.

Identifier: DOID:9001694
Synonyms: DLL1-RELATED CONDITION; NEDBAS
Parent terms: is a epilepsy; is a Neurodevelopmental Disorders
Evidence codes: ISO sequence orthology

Genes annotated directly (2):
- Dll1 (delta like canonical Notch ligand 1): ISO from OMIM; ISO from ClinVar PMID:15264254
- Tenm4 (teneurin transmembrane protein 4): ISO from ClinVar PMID:25741868
